Compound: ML346 Analog
Species: Homo sapiens
Database: Probes & Drugs

Targets (7):
- MEN1 (menin 1): biochemical pActivity 4.95
- MAPT (microtubule associated protein tau): biochemical pActivity 5.7
- ALDH1A1 (aldehyde dehydrogenase 1 family member A1): biochemical pActivity 4.4
- AMPC: biochemical pActivity 4.75
- MAPK1 (mitogen-activated protein kinase 1): biochemical pActivity 5.2
- LMNA (lamin A/C): biochemical pActivity 6.25
- KMT2A (lysine methyltransferase 2A): biochemical pActivity 4.95
